Organism: Mus musculus
Source: Gene Ontology annotations
Aspect: molecular function
Evidence codes: IEA electronic annotation; ISO sequence orthology

Genes annotated directly (2):
- Gcnt2 (glucosaminyl (N-acetyl) transferase 2): enables, IEA; ISO
- Gcnt3 (glucosaminyl (N-acetyl) transferase 3, mucin type): enables, IEA; ISO

GO term: N-acetyllactosaminide beta-1,6-N-acetylglucosaminyltransferase activity
Catalysis of the reaction: a beta-D-galactosyl-1,4-N-acetyl-beta-D-glucosaminyl derivative + UDP-N-acetyl-alpha-D-glucosamine = an N-acetyl-beta-D-glucosaminyl-1,6-beta-D-galactosyl-1,4-N-acetyl-beta-D-glucosaminyl derivative + UDP + H+.
Identifier: GO:0008109
Parent terms: is a acetylglucosaminyltransferase activity
